Hereditary nephritis
Homo sapiens, DisGeNET, all sources

UMLS: C0027706
Class: Disease or Syndrome

Score 0.3 or more (2):
COL4A3, MYH9

Score 0.1 to 0.3 (1):
COL4A5

Score below 0.1, mostly text-mined (6):
- COL4A4 (collagen type IV alpha 4 chain)
- COL4A2 (collagen type IV alpha 2 chain)
- ACE (angiotensin I converting enzyme)
- FCGRT (Fc gamma receptor and transporter)
- ZNF185 (zinc finger protein 185 with LIM domain)
- B3GAT1 (beta-1,3-glucuronyltransferase 1)
